amino-acid betaine metabolic process
Mus musculus, Gene Ontology annotations

The chemical reactions and pathways involving any betaine, the N-trimethyl derivative of an amino acid.

Identifier: GO:0006577
Synonyms: betaine metabolic process; betaine metabolism
Parent terms: is a modified amino acid metabolic process
Child terms with annotated genes: amino-acid betaine biosynthetic process (6); amino-acid betaine catabolic process (3); carnitine metabolic process (16)
Aspect: biological process
Evidence codes: ISO sequence orthology

Genes annotated directly (1):
- Bhmt (betaine-homocysteine methyltransferase): involved in, ISO

Further genes annotated to more specific terms (17):
Cpt2, Crot, Bbox1, Slc22a5, Acadm, Aldh9a1, Tmlhe, Shmt1, Slc25a45, Acadl, Dmgdh, Cpt1b, Cpt1a, Cpt1c, Por, Slc22a4, Crat
